Relations of Homo sapiens KCNIP3 in curated interaction databases, through Pathway Commons

KCNIP3 interacts with APP (IntAct) [PMID 32814053]; ASPH (IntAct/BioGRID) [PMID 32296183]; C1QTNF2 (IntAct/BioGRID) [PMID 32296183]; CALM1 (BioGRID) [PMID 17189291]; CALM2 (BioGRID) [PMID 17189291]; CALM3 (BioGRID) [PMID 17189291]; CASP3 (HPRD) [PMID 11278424]; CD177 (IntAct/BioGRID/HPRD) [PMID 16189514, 25416956, 32296183]; CDSN (BioGRID) [PMID 32296183]; CLN3 (BioGRID) [PMID 17189291]; CREB1 (BioGRID/HPRD) [PMID 12198160]; CREM (BioGRID/HPRD) [PMID 11094064]; CTBP1 (BioGRID) [PMID 16787403]; CTBP2 (BioGRID) [PMID 16787403]; FFAR3 (IntAct) [PMID 32814053]; FYN (IntAct) [PMID 31413325]; GOLGA7 (IntAct/BioGRID) [PMID 32296183]; GRK2 (BioGRID) [PMID 17102134]; GRK6 (BioGRID) [PMID 17102134]; HNRNPL (BioGRID) [PMID 28611215]; IGF1R (IntAct/BioGRID) [PMID 25416956, 32296183]; IL6ST (IntAct/BioGRID) [PMID 25416956, 32296183]; KCND2 (BioGRID) [PMID 23692269, 32641494]; KHDC4 (IntAct/BioGRID) [PMID 32296183]; KLF3 (IntAct) [PMID 32814053].
KCNIP3 interacts with MAVS (IntAct/BioGRID) [PMID 25416956]; OCIAD2 (IntAct/BioGRID) [PMID 30021884]; PCBD2 (IntAct/BioGRID) [PMID 20211142]; PPP3CA (BioGRID) [PMID 17102134]; PSEN1 (BioGRID/HPRD) [PMID 9771752, 10854253, 12207970]; PSEN2 (BioGRID/HPRD) [PMID 9771752, 11278424]; RAP1B (BioGRID) [PMID 25416956]; RFFL (IntAct) [PMID 32814053]; RPSA (IntAct) [PMID 32814053]; SOD3 (IntAct/BioGRID) [PMID 32296183]; SRL (IntAct/BioGRID) [PMID 32296183]; TARBP2 (IntAct/BioGRID) [PMID 20211142]; TEX12 (IntAct) [PMID 32814053]; TMTC1 (IntAct) [PMID 32814053]; UBE2I (BioGRID) [PMID 21070824]; ZG16 (IntAct/BioGRID) [PMID 32296183].